Phenotype: abolished protein localization to prospore septin ring
Species: Schizosaccharomyces pombe
Database: PomBase single-locus phenotype annotations
Description: A cell phenotype in which the localization of a protein to the prospore septin ring does not occur.
Identifier: FYPO:0006773
Synonyms: abolished protein localisation to prospore septin ring; abolished protein localization to forespore septin ring; abolished protein localization to septin ring during prospore membrane assembly; protein localization to prospore septin ring abolished
Parent terms: is a abolished protein localization during meiotic cell cycle

Genes whose perturbation gives this phenotype (4):
- spn5 (meiotic septin Spn5): spn5delta (deletion, microscopy) PMID:20123972
- spn2 (septin spn2): spn2delta (deletion, microscopy) PMID:20123972
- spn7 (meiotic septin Spn7): spn7delta (deletion, microscopy) PMID:20123972
- spn6 (septin Spn6): spn6delta (deletion, microscopy) PMID:20123972
